ZBTB20 (zinc finger and BTB domain containing 20)
Homo sapiens, ChEA3 tissue library, lymphatic

Content: genes co-expressed with the factor in samples of this tissue

Co-expressed genes (300):
TIGD1, INTU, CLN5, MYLK3, ZNF37A, JMJD1C, FGF13, USP34, TMEM14EP, ERVW-1, ZDHHC15, ZNF670-ZNF695, MYO9A, VPS13D, ASH1L, ZNF471, TEX9, NOPCHAP1, B4GALNT2, ACOT11, HNRNPA1P54, LHFPL5, ZNF493, SMAD2, EFHC1,
OLA1P3, RP11-9J18.1, VPS13C, CHD9, RP11-484L7.2, BIRC6, PCDHA4, ADAM32, CTD-2554C21.2, AGO3, FBXO15, ZEB2, CCDC30, ZNF506, ZNF141, WTIP, BAZ2B, PDE6A, IFNK, MPV17L, BRWD1, RPS4XP5, TNRC6B, MCF2L2, TRAPPC3L,
POU5F2, FER, CYB5R5, BRD10, MYCBP2, ZNF626, CSPG4P12, FRK, CCDC169, ALPK1, GADL1, CEP350, PFN1P2, GSTO2, RPAP2, ARHGAP5, RP11-455G16.1, RP11-124L9.2, SLC35E3, ZNF546, KCNV1, AKAP13, TTC7B, ZNF774, VPS13B,
RALGAPA1, ZNF264, WNT2B, PEAK1, SOD2, MAGI2, ZNF43, POLK, SLC16A7, MTND5P5, ZNF788P, SMG1, MBD5, FAM228B, ZC3H11D, INO80D, PDK1, SHISA9, AKAP9, PRDM5, CDKL5, LCLAT1, LPP, SPTLC3, RPL21P32,
PPP5D1P, SMG1P1, TET2, ZNF233, TMC2, LRCH3, NANOG, TTC34, RC3H1, SCAF11, RP11-307A17.2, BPTF, GLB1L3, RP11-226E21.4, BLTP1, KIAA2012, EPPIN, CCDC122, SON, MAP3K1, KMT2C, TRIM72, CYP46A1, SETX, AC069063.1,
ANKRD12, PCDHA10, RP11-274B21.1, BOD1L1, GALR1, ADGB, ZNF793, TLR1, INTS6, FBXL20, DMAC2L, CCDC125, AL023806.1, FBXL2, ATXN3, PHF3, CCSER1, SSTR2, CORIN, MEF2C, ALMS1, NIPBL, SRD5A1, PUS7L, AKR1B15,
ZNF621, MKLN1, LRIG2, KCNJ6, TAS2R30, CCDC90B, PURA, RAD51B, DENND4A, ARID1B, RICTOR, FRYL, KRABD5, ZNF675, TPRXL, PHC3, RP11-631M6.3, CYB5R4, ANKRD36, SHPRH, SPATA17, RREB1, HTN3, PGBD4, ZNF407,
ZNF470, TULP4, NCOR1, NIN, KYNU, TRIP11, DLEU1, MARCHF1, AKAP11, POU2F1, DELEC1, ERCC6L2, RNF169, ASPA, TEX35, ATM, ZNF708, HOOK3, NXNL2, DICER1, GDAP2, ABCC9, ZC3H6, RP11-10O17.1, TUT4,
RP11-477E3.2, PGM5P2, ATRX, DOCK11, LINC02898, AC008072.1, ADAMTSL3, PCDHGA8, KIAA1328, ZNF268, KCNB1, ZNF347, SMCHD1, ZNF782, RP11-646I6.3, NBEA, CFL1P1, MGA, MIPOL1, MACF1, NEGR1, ZNF160, RSF1, MTRNR2L1, SHOC1,
LCOR, ALG11, HELB, MED13, ZNF33BP1, NOS1, ZNF484, TPH2, MAPKAPK5, USF3, FCAR, CTD-2245F17.3, C4orf36, ZNF814, ZNF26, TYW5, GCC2, SETBP1, PLXNC1, SLC60A2, AC096921.2, SHOC2, EYS, KRT18P57, SRGAP1,
ZNF519, PATE4, TMEM212, AC140076.1, RP11-102M11.1, ZSCAN30, AK9, FAM47E, EPC1, NAV3, SYT15, ITSN2, ZNF791, FOXL2NB, MTRNR2L12, KANSL1L, CDK13, ACAP2, C12orf76, TACC1, CHP2, PRDM7, COBLL1, ATP9B, RP11-332O19.2,
ZNF891, KATNBL1P5, AP000769.1, USP24, MTRFR, ZNF415P1, ZNF148, INO80C, RPS19P6, DMXL1, DOP1A, FAM241A, CHD2, ATP2B1, CTD-2028E8.1, ZNF585A, SBF2, SYNE3, ZNF674, UTY, CPEB4, ZNF417, PGGT1B, SZT2, IGHJ4
